# EKC/KEOPS complex

Organism: Danio rerio
Source: Gene Ontology annotations
Aspect: cellular component
Evidence codes: IBA biological aspect of ancestor; IEA electronic annotation; ISS sequence or structural similarity

A protein complex involved in t6A tRNA modification. For example, in Saccharomyces cerevisiae the complex contains Bud32p, Kae1p, Gon7p, Cgi121p, and Pcc1p.

Genes annotated directly (3):
- tp53rk (TP53 regulating kinase): part of, IBA; IEA
- tprkb (Tp53rk binding protein): part of, ISS; IBA
- osgep (O-sialoglycoprotein endopeptidase): part of, IEA; ISS; IBA

Identifier: GO:0000408
Synonyms: endopeptidase-like kinase chromatin-associated protein complex; KEOPS/EKC complex; kinase, putative endopeptidase and other proteins of small size protein complex
Parent terms: is a transferase complex
